Organism: Macaca mulatta
Source: Gene Ontology annotations
Aspect: molecular function
Evidence codes: IBA biological aspect of ancestor; IEA electronic annotation

Genes annotated directly (6):
- SLC6A1 (solute carrier family 6 member 1): enables, IBA; IEA
- SLC6A11 (solute carrier family 6 member 11): enables, IEA; IBA
- SLC6A12 (solute carrier family 6 member 12): enables, IEA; IBA
- SLC6A13 (solute carrier family 6 member 13): enables, IEA
- SLC6A6 (solute carrier family 6 member 6): enables, IBA; IEA
- SLC6A8 (solute carrier family 6 member 8): enables, IBA

GO term: gamma-aminobutyric acid:sodium:chloride symporter activity
Enables the transfer of a solute or solutes from one side of a membrane to the other according to the reaction: gamma-aminobutyric acid(out) + Na+(out) + Cl-(out) = gamma-aminobutyric acid(in) + Na+(in) + Cl(in).
Identifier: GO:0005332
Synonyms: 4-aminobutanoate:sodium symporter activity; 4-aminobutyrate:sodium symporter activity; betaine/GABA:sodium symporter activity; GABA:sodium symporter activity; gamma-aminobutyric acid:sodium symporter activity
Parent terms: is a amino acid:sodium symporter activity; is a organic acid:sodium symporter activity; is a gamma-aminobutyric acid transmembrane transporter activity; is a secondary active monocarboxylate transmembrane transporter activity; is a sodium:chloride symporter activity
